Organism: Homo sapiens
Source: Harmonizome dataset DGIdb Drug Targets 2026
Set type: drug
Association: protein-drug associations by data aggregation and curation
Measurement: association by data aggregation

Genes (17):
CD63 GDF15 AKR1C3 APC GGT1 CYP2E1 BGLAP FGF2 CYP19A1 BIRC5 NOS1 PIK3CB BCL2 ERBB2 HPGD PIK3CA NFE2L2

Gene list: NONSTEROIDAL ANTIINFLAMMATORY DRUG
Link: https://dgidb.org/results?searchType=drug&searchTerms=NONSTEROIDAL ANTIINFLAMMATORY DRUG
